# ZNF783

Organism: Homo sapiens
Source: miEAA, NPInter mature

microRNAs (7):
hsa-miR-212-5p, hsa-miR-3191-3p, hsa-miR-326, hsa-miR-330-3p, hsa-miR-493-5p, hsa-miR-665, hsa-miR-874-3p
